intermediate stratum of r6BI
Mus musculus (genes given as human orthologs), Harmonizome dataset Allen Brain Atlas Adult Mouse Brain Tissue Gene Expression Profiles

Set type: tissue
Association: gene-tissue associations by differential expression of gene across tissues
Measurement: gene expression by in situ hybridization

High expression (809):
ERVFRD-1 SPRYD4 CTRC FAM228B SLC35F2 CUL4A USP49 PLEKHM1 VSTM4 IP6K3 APOBR UMODL1 TOP3A SRP54 RHAG ZFP3 LRP2 ARMCX5 CKAP2L ACBD3 ADAMTS17 PNPO PRR9 BBC3 NODAL
CS ACADM SAP30L SYCE2 SLC16A12 ALDH1A3 MINDY1 SLC35B3 ZCCHC17 CCDC8 WT1 KAT5 SIGLEC8 PYCR2 TARM1 LIPI BTD ALX1 PLAC8 MED18 FBXL15 CYP7A1 REL KISS1 TRAF3
DMTF1 ELAPOR2 KPLCE SPN LY6G6D USP40 ONECUT2 PRODH2 OLIG3 TFE3 APOB STX17 BLMH MTRFR ACAT1 SRP68 KCNS3 FBXO17 TBXAS1 MAP1LC3B TSHR MID1 DIP2C UCP3 SAMD15
BEND3 UFC1 UBE2F PIN4 POP7 VN1R4 POPDC2 GDF7 CRBN LEMD3 HSPA4L ZNF112 EPRS1 DNAJC5B ZFX TNS1 NACC1 PCDHB1 NT5C3A BCAS3 ERCC5 DIS3L MRPL47 ALKBH2 ZNF597
STAT1 TMEM17 TCEA3 GALNTL5 PRSS37 TBX15 ZNF471 RFXANK DNASE1 DBX2 PPP2R2B NCKIPSD SUFU DDX27 GLOD5 PKD2L1 SLC38A4 DMP1 LMOD2 COA4 METTL21C CMAS ABRAXAS2 FBXL7 YARS1
MCAM DNAL1 PHYKPL AICDA PCDHGA2 TAF11 PPY ACAD8 EPB41L3 LRRC27 CAST ATP5MG PGGHG USP20 SGPP1 PRKAA1 COG6 GLB1 OTOP1 SFRP4 BCL2L1 PSMA8 TJP3 SCPEP1 ACTR5
ZCWPW1 INTS4 ATP5IF1 TUFM GMPS PEX16 PHF20 NMRK1 TNNI2 MICB NECAP1 DYNLT3 TIMM23 FAM170B KCNMB2 PNLIPRP1 WNT4 ZNF503 DSE EMILIN3 SOX13 ZNF398 NUDT15 DNTTIP2 SUDS3
ANXA2 FCHO2 TAF7L TADA2B PLAAT5 TMEM192 ASB5 MGAT4B AGPAT3 NAPSA GPR37 TAF1B MARCHF5 QPRT LIN9 FBXO33 TMEM147 PCDHA9 CYTH2 ANKLE1 PLXNA3 MAP2K7 SLC1A7 PBDC1 TNNI3K
NDST2 YJU2B XPNPEP2 ZNF208 COQ7 ACSM4 PRORP SLCO2B1 TBL1XR1 SQSTM1 PIP4P2 MRPL35 CATSPER2 OR10J5 AKT1S1 IFT22 CLK2 MAD1L1 AGR2 HMX3 ABRA GRHL2 CYCS NDUFA6 CAPZA3
LRRC8C EIF3H DSC2 COG5 TTC39A IMPA1 KIF20A UGCG TRMT13 RNF208 GALC ACTB RUVBL1 EMC10 ITPR3 THRSP RABEP2 SLC15A3 PHOX2A SORD ERICH3 SAE1 NDUFAF2 PCMTD1 NXPH2
ATP5MJ SLURP1 ZNF189 C8orf58 SERAC1 FAM227B SPCS1 GGCT FBXL17 PTCD2 IDH3A SCARB2 EMD PARG FASTKD3 ETFDH MCM8 YWHAH FOXF1 IL40 CD302 MAST4 SRPRB RAB29 RBBP5
RAB30 DEPDC7 ZKSCAN2 PSME3 POLR2B CDC50B DCAF8 POLR2A KLF6 TRIM8 RNF6 CLPTM1 TBATA PGCKA1 MAPK11 CALHM4 XK APOO MSGN1 SCAPER DCK BHMT2 PCNX3 TMEM248 RPP40
BARX2 HMOX1 GAB1 CHM AQP11 BCAT2 TC2N TBX21 PRPSAP1 MED19 SLC30A9 BCKDK CLINT1 TCTA VDAC3 PMP22 TAS2R4 MYBPHL MZT2A IRGQ TMX2 GORASP2 EGF TMPRSS7 DISP1
TMEM62 UTP3 PAM16 YTHDC2 LCN9 E2F6 BYSL CPEB2 DAND5 AARD SMU1 TRIM36 LYNX1 ABHD10 HMX1 DCUN1D1 WDR1 GLRX3 CSGALNACT2 NDUFAB1 FAM174A C12orf43 FZD8 ZNHIT6 FFAR4
ARTN COPZ2 TAT ZSCAN29 HMGB4 SNRPB2 KIF23 TMC4 FIG4 WWOX ENTPD6 WDR89 KCP AK5 SNCG ADPRM VSIG1 IARS2 ATP5PO HPX PLEKHS1 SNN CDA RNF222 TYW3
TRAF7 TOM1L2 ALOX5 RHOJ FAM227A IFNGR1 SLC25A5 CLCN6 PHOSPHO2 WBP2NL ZDHHC21 NAP1L4 ADCY3 EID3 INHBE PIK3CA POLR1C TRIM42 ADAMTSL2 CHST6 CYB5B BRAT1 DES PRSS38 QRSL1
ELAVL1 WDR27 DDX21 PSME3IP1 CENPQ DTD1 ARHGEF1 PHETA2 GALNT1 C12orf56 MRTFA CLRN3 SLC12A3 SPTSSA FGGY APBB3 DDX11 IL22RA1 HELZ SUPT16H FANCD2OS MRPL58 BATF FBXO3 LCORL
BPHL IGDCC3 ESD NUDT4 AWAT1 SMCO2 ACACA IRGM ALOXE3 IRAK1BP1 PDCD2 PLET1 CYP2S1 TMTC3 FAM53C RFX2 ZNF341 IL4 OR8D4 PARPBP NSUN2 CHRNA7 TEAD4 MCM9 SLC36A1
DDB2 GAS2L1 CDC16 SPACA9 SKP2 NAP1L2 MPPE1 SYT3 E2F5 UBE3A GADD45GIP1 MRGPRF HSPA12B ZNF174 MAP1LC3A CD164L2 BPIFB1 FABP5 LXN SPDL1 KIN MUL1 ELF4 KARS1 PRRG4
ETV3 SCTR CHD6 KDM5D SH3BGRL FAM81B BCL2 SH3RF3 COL19A1 SEPTIN4 EMP2 STK38L IL33 AQP9 ASB14 MRPL37 KCTD9 IRAK3 AARSD1 APCS IMMP2L COPG2 TEX30 CABYR SLIRP
SNX19 PREP SPACA4 AMER1 DPH7 PDCL3 JPT2 CLEC4D FARSB ZNF622 ENTPD3 ARHGDIG SGO1 EIF5 CLPX CEBPG NKPD1 DDR1 C9orf85 CLUH CARMIL2 CEP162 ACTC1 PIK3CG ERICH6B
AGR3 PPCS TNF SCN7A SUN3 GBP2 SLC24A4 SLC16A6 LTA4H MRPL39 RAB39A CCDC184 MYH14 NUDT22 NR4A2 CCDC127 TMEM135 TEDC1 PIGP ISCA2 BPIFB4 ADRA1A FANCA INCENP PDZD7
UBE3C UROD TMEM250 ATP6V1A ATP6V1E1 ATXN2 ZNF605 REEP5 HEMK2 AAMDC PTX4 CUL5 METAP1 KATNA1 PLLP GSX2 GREM2 ZSWIM7 CD83 ATOX1 CSNK1G2 TIMM17A TTBK1 TRPV1 FCF1
NAA60 BCAR1 H3C8 MED21 RHOV SPSB1 RAB13 HNMT TTLL7 MAPRE1 TMEM169 QDPR FAM216B LRSAM1 SLC9A7 TMEM54 DMBX1 SNAP29 TRAPPC3 CLASP1 TMEM87A NME4 TPI1 NDUFB6 PSENEN
MRPS22 CC2D1B SNRPD2 ZBTB1 PAPLN UCHL5 RASA2 SPON2 TOR1AIP1 FAN1 DYTN BMP8A PRDM5 CREB3 SMG8 TAAR5 ADPGK SLC6A9 SACK1C NUP54 TTLL12 TMEM218 WDFY3 PACRG SPACA7
KLHL20 SLC38A10 PRKDC AP1G1 PFN2 COPS7B THUMPD2 CCDC124 CDK5RAP1 HSD17B13 MSTO1 ADAM23 TMEM205 HYAL2 RTN2 RIMKLA DERL3 IFT54 RRAS TIMCC CACYBP GNG11 MIEF1 CFAP68 NUDT18
GRK4 KCNA3 IMPG1 AMPD3 MRPS7 ZFP2 PTK6 WNT2B LOC100505478 MICALL2 TMEM201 NHLH1 G6PC3 NCOA4 PIGZ TAS2R38 ZNF704 TLN1 OPTN SNX30 MSH5 PLEKHF2 USP33 MAGED2 TM9SF4
RTN4IP1 SLC34A1 AGRN MOSPD3 CYP2U1 NDUFAF5 PPM1A HMCES DCTN3 CPTP EIF4A3 ANKRD6 TMEM52B LGI3 ADAMTSL4 TMEM50B TRMT10B SH3GLB2 DDT SIGMAR1 ELAC2 PRSS22 IL4I1 NKRF PPP1R27
USP39 CDKN2D DNAJC18 MFSD6L HMGXB3 GUCY1A2 NOP10 DRAP1 SGCB FGF20 LGALS8 ACAD11 DYNC1I1 C4orf51 TMEM171 ILRUN NT5C TPX2 CRISP1 PCDHAC1 ERMP1 SDR42E1 VPS53 C16orf86 FOLR2
NKIRAS2 LVRN SCN1A ANKRD28 PHB1 SLC39A14 PPIP5K2 KLRD1 NSUN4 TMEM143 MYBL2 B4GALNT2 GREB1L ATP5MK PKNOX1 TBC1D2B NDUFAF1 TFR2 WNT8B GFI1B KLHL25 OCM PARN PCLAF DRC10
MAPK8IP2 TRIM7 BICC1 WDR70 LSAMP S1PR4 H1-2 FUT4 ECEL1 CHRNB3 RELB IFI16 ISOC1 TBC1D14 GYG1 NSDHL ERAL1 RANBP1 MMEL1 SLC45A3 FSHB PCDHA2 PYGB EIF4EBP3 PIK3C2B
POC5 COG4 RAB3A ABCC8 MUS81 CABP4 CIAO1 SEM1 UBE2U HOXD9 PCDHGA3 APLP1 SGSM3 STXBP1 TMEM45A DUSP19 FOXA3 GPHB5 HIVEP1 PEX11B MYRFL ERI1 KLHDC10 PADI1 ENDOD1
GGT6 REX1BD CSNK2B ST8SIA4 LIG4 YPEL5 BRCA2 SCAND1 ZFP91

Low expression (703):
ZDHHC6, SAA2-SAA4, CD68, IGFBP5, ARHGEF26, POLR2D, MMRN1, PIK3R6, XRCC4, RASD2, SEC61A1, VAMP7, NCKAP1L, FRAT2, ERLIN2, SOX14, GLOD4, MYNN, HOXA3, CENPE, EGFR, MPP3, SUGP2, NNAT, CAMK2A,
PCED1B, IFIT1B, ZNF467, RSPH4A, WDR83, C16orf96, PCDHGA5, IL17RA, LY6D, TTYH1, ANPEP, DTX3, PCDHGA10, KIF11, USP46, CLEC18B, PDE6A, DUSP12, HES5, MSR1, ZSWIM8, POP4, DCLRE1A, USP51, RREB1,
ZNF777, CYP2C8, SAMD8, COMMD7, VEGFA, OPN4, DCAF12L2, ABCA9, SLC52A2, CFAP141, PLCXD3, CYRIA, COL4A3, ITM2C, NCKAP5, HIPK1, PLA2G3, MATCAP1, TMEM196, PDXP, MOXD1, SEMA4C, MGAT5B, PARP2, FHIP1B,
PLCG1, ARL13B, ZER1, PTPRC, MLIP, AKR1C4, ZIC1, TCF4, NECAP2, KLF5, CELF2, ARHGAP29, CCDC60, GKN2, MPV17L2, P2RY6, GPR151, AMBP, POLK, CDC42BPA, PRR3, OR1L8, APOLD1, GATA5, SASH1,
DNAH5, CEP63, HMGN1, CCDC59, RFX4, FRMD6, RFC5, UNC5C, FAAP20, SLC7A11, CNFN, SRGAP1, CIC, DSC3, TMEM232, VPS45, SDHAF2, CENPB, TMEM221, SLC17A9, CD300A, TASOR, PCNX4, PLXNB2, C3orf70,
TMEM263, C1QA, RIMS2, PLEC, CA12, KCNMB1, RORB, CENPK, C5orf52, TPD52, CTXN1, SND1, TMOD4, PAX6, SYNPR, TRRAP, FAM107A, PCDHGA9, SLC22A6, BTBD9, EYA1, SNX15, MARCHF4, TXN2, MRC1,
ZCCHC24, MUC15, DDX39B, SPAG8, ALPK1, EIF2AK1, SMARCD1, CHRNA10, PITX2, CSN3, SHISA5, AMOTL2, SLITRK5, NGEF, ATN1, TRAM1, TCP11L2, KCTD13, EMILIN1, HFE, CCDC82, DISC1, CILK1, THBD, FAM90A1,
KCNK18, SDC3, RHOBTB1, THOC2, ACTRT2, SNAI2, STK32B, EEF2KMT, PRKCQ, AREG, ST14, TBC1D16, MRPS17, KY, FRMPD2, GPR33, SH3PXD2B, IFT57, VSIR, ZMAT1, GALR3, NEURL3, JMJD6, SRSF2, LSM11,
ST8SIA2, HLTF, CACNA1G, SLC31A2, DOCK2, INTS14, CCDC57, ZNF43, CDKL5, PER2, TMEM174, ANKRD23, ALPL, TNFRSF13C, XRCC1, ESYT2, PCDHGA8, LONRF3, CEP295, CIB4, SKA2, NPR1, SRSF9, ARHGEF18, LGALS3,
EPYC, CPED1, BAZ1B, CENPT, TES, CREB3L4, TSPAN14, KCNJ9, KCNIP3, MTCL1, ARNT, JPH2, PCDHGB5, COL7A1, MFAP5, COL1A1, MERTK, MAN2C1, NDST1, RNF114, RAP2B, NUP88, SLC30A1, SFPQ, TRAM1L1,
LRRC40, TRANK1, PLEKHA2, ABLIM1, TAS2R13, TPM3, SULT6B1, TTC13, JMJD1C, TCAP, HK2, ATP4B, LINGO3, BHLHE40, GRIK3, PFKFB4, SIGLEC10, CDIN1, HR, CDC42SE1, AGER, CEP295NL, PRKCD, DISP3, INTS13,
SLC38A11, VPS13B, ACOT4, TEX56P, GNB1L, GPR39, FAIM, ZP1, SYNE1, KRT18, LUC7L3, DDX5, TRPS1, MCOLN3, PCSK5, ARMC3, SEMA3F, LTBP4, NR1I2, CD38, UGGT2, KCNH5, PLAGL1, IMPDH1, EDNRB,
LAMC3, ZNF76, EGR1, CHST4, SAXO6, NFIX, RPL21, PDZD11, ARHGAP45, SLC46A3, ANKRD45, HEY2, GTF2A1, PPP4R3B, WNK2, PTPN2, LAMB1, SEPTIN1, PCDHGA12, CCNK, USP2, SHOC1, OR4E2, PTPRZ1, BHLHE23,
FGF2, MYO3A, SAP30BP, POFUT3, NEIL3, OBP2B, KLK10, AHNAK, ASRGL1, TM4SF1, TCN2, ZNF551, PLA2G2F, RTBDN, CD200R1L, SVBP, ZNF706, BMP2K, MOV10, AK4, C16orf46, NXPH3, AMIGO3, KLHL7, PCGF5,
UBTF, HOXC12, PPP1R17, EXOC3L4, MMD, MPP7, FCGR2A, VMAC, CD44, PKHD1L1, C11orf68, ABCC4, EPOR, RRAGD, NUP35, SLC25A41, VOPP1, ZFP92, SYT1, FEZF2, RPS2, SCN5A, DTX4, PLXNA2, LPL,
PTPRA, TMC8, SLC1A3, WASF2, COL1A2, ZBTB37, PLCL2, P2RX7, TSLIG2, ZBTB34, FMOD, LDHA, MIB2, RBFOX1, PNPLA1, BLNK, RAPGEF1, TNFRSF18, ID3, METAP2, DDA1, CATSPERG, GPR162, PDLIM5, VSIG4,
FAM81A, CD300C, KCTD11, MYO1B, FN1, VASH1, POLR3H, KDM3A, PLK5, CBX4, ARGLU1, CABP5, CDC40, FAM131A, SPAG16, S100A8, SUZ12, ADGRF5, OLFML3, USF3, SOBP, TINAGL1, NINJ2, SDK2, PNISR,
KRABD3, MTERF4, KALRN, B9D2, IL36R, SOX30, RAP1B, RIMS4, C1QB, ITGAL, SMARCA1, SMYD1, PTPN21, IL31RA, DIDO1, ZNF613, ELMO2, FNDC3B, CCNB3, KIRREL1, SERTM1, CD300LB, MAP3K12, GSTCD, HHIPL2,
SNX18, ZNF416, ERP29, EIF4B, TICAM2, ANO1, HIPK3, LOXL4, FZD7, H2AC15, RIMS3, B3GNT2, SQOR, APH1B, WNT10A, WIPI1, SPON1, RAI14, STXBP5, PDLIM4, SPATA2L, PCK2, CHRDL1, MRI1, CYP20A1,
LOC81691, FAM220A, XRN2, GPR26, MALSU1, MRAS, SAP18, ARHGAP33, USP53, ELP6, THBS2, LRP1, SACK1A, ARX, IL17B, SUSD6, OSBPL10, ACOT2, ICOS, CACNA1E, DCLK1, RPL37, SH3D19, OR1Q1, FBXL14,
CBLN1, CFH, LGALSL, CRHR2, CCDC68, DNAJC19, ZNF91, CYBA, PIRT, SOX2, POGK, ETV2, GRK3, KAT14, SARS2, GUSB, ICAM4, COL9A3, INMT, PCDHGB2, SLC66A2, ZNF335, FAM180A, ITPKA, AMMECR1L,
SLC6A13, LHPP, DCHS1, ANKS4B, PPP6R1, USP30, MYLIP, DNAAF3, TMEM178A, NOL4L, KRT79, IFT172, CIMIP5, PHC1, ITGB8, LYZ, MARCHF1, TROAP, IER5, TENT2, S1PR3, CSTF3, AGBL5, WBP11, DHTKD1,
MEF2D, ZCCHC7, RHOBTB3, CNRIP1, NPL, TRIM44, TERF2IP, WWC1, ZC3H3, CSPG4, PTGES3L, NMD3, PCDHGB4, DDX18, CCNG1, CALB1, POU2F2, CCL24, FCMR, INSRR, IVNS1ABP, DCPS, NWD1, HIC1, PCGF2,
SCAI, WFS1, PRDM16, MYCL, ALAS2, ZNF717, GAL3ST3, QRFPR, RASSF10, SMIM24, THEM5, ID4, KIF4A, UGT1A1, PHKA1, MTG2, SPATA46, NEUROD2, GCKR, NUMBL, SEC22A, PDGFC, CCAR1, KCNJ4, RIPOR2,
PALM, SLC35F1, KCNK16, ROGDI, ELK3, SLC68A1, SNX24, TTLL3, COL4A1, THBS4, LRRC72, DMRT1, PIGN, SHISA7, RHBDD1, GDPD2, NTN1, AGPAT1, NARF, DPYS, PABIR1, PISD, FYCO1, MYT1L, GPD2,
SMARCAD1, GPSM1, DUSP9, PABPN1L, TMEM181, SLMAP, GRIK1, CPXM2, VEGFC, HEATR5B, HECA, LAPTM5, CNNM4, WHR1, ZNF426, SCAMP2, TXNL4B, BAHCC1, DCLRE1B, SPTBN1, HNRNPLL, PARVB, MLPH, CNPPD1, TET3,
GPC3, CHTF8, MORN4, KCNF1, NPY1R, GRIN2B, ATF7IP, NTRK1, CD47, PABPN1, CYP46A1, SLC15A1, ELL, PHF8, C9orf78, CXCL14, MAK, LZIC, TMEM245, NR3C1, CDK7, LPCAT3, ITM2B, GTSF1, VWA2,
ZNF593, DDR2, HRH3, ZMYND11, ARHGAP1, CPNE2, LILRA5, MAOA, MMP14, DNAI4, LYRM2, KLF11, RMDN1, BCCIP, CLEC4G, PCDHGB6, CNBP, PRR23A, MED25, OMP, PDIA2, RINT1, INTS6, FOS, SLC60A1,
PTPN14, HSF1, C1QC
